Organism: Homo sapiens
Source: Probes & Drugs

Targets (5):
- FBXO3 (F-box protein 3): biochemical pActivity 5.2
- TSHR (thyroid stimulating hormone receptor): biochemical pActivity 4.4
- ALS2 (alsin Rho guanine nucleotide exchange factor ALS2): biochemical pActivity 4.93
- SOD1 (superoxide dismutase 1): biochemical pActivity 4.93
- SMN1 (survival of motor neuron 1, telomeric): biochemical pActivity 8.55

Compound: IMAZAQUIN
